WDR13
Homo sapiens, miEAA, NPInter mature

microRNAs (5):
- hsa-miR-4676-3p
- hsa-miR-146b-5p
- hsa-miR-433-3p
- hsa-miR-342-3p
- hsa-miR-491-3p
